Pou5f1 (POU domain, class 5, transcription factor 1) (part 4 of 9)
Mus musculus, UniBind robust binding sites

Method: ChIP-seq peaks with a well-placed motif match, within 1000 bases of a transcription start site; from most of the collection's experiments

Genes with a site, most supported first, continued:
Arl2bp, Slc38a7, Gm45296, ENSMUSG00000109769, Pdf, Mbtps1, Foxc2, Banp, Gm27011, ENSMUSG00000064450, Cdk10, Gm17535, Endod1, Piwil4, Carm1, ENSMUSG00000111812, Acp5, Gm48272, Adamts8, Tirap, Vwa5a, A030010E16Rik, Gm20444, Foxr1, Ube4a,
Gm47964, Ireb2, Psma4, AY074887, Nrg4, Gm17226, Rpp25, Cox5a, Coro2b, Gm22571, Gm23344, ENSMUSG00000094411, Parp16, Aph1c, Gm17098, Gm37581, ENSMUSG00000109032, Lrrc1, Gm27225, Gm48820, Gm18914, Armc8, Gm28660, Traip, Uba7,
Dalrd3, Nckipsd, Arpp21, Pdcd6ip, Crtap, Tgfbr2, Zbtb47, ENSMUSG00000097820, Abhd5, Tcaim, Wdr45, Gm45208, Lamp2, Zdhhc9, Fgf13, Mir741, Eola1, Mir7091, Cmc4, Nr0b1, Maged1, Arhgef9, Gdpd2, Gjb1, Apool,
Mirlet7f-2, Xkr4, Gm23169, Pi15, Defb44-ps, Mir30a, Gm9884, Zfp451, Il1r1, ENSMUSG00000090243, Gm8419, Satb2, Clk1, Fam117b, ENSMUSG00000098850, Zdbf2, Ccnyl1, 2810408I11Rik, Fzd5, Catip, Cdk5r2, Cfap65, Stk11ip, Itm2c, Gm45908,
Ngef, Atg4b, Gm37076, Zcchc2, Gm7160, Vps4b, Serpinb10, Gm8141, Nifk, Gm26080, ENSMUSG00000101386, Gm37772, Ccnt2, Blacat1, ENSMUSG00000101549, Atp2b4, Btg2, Adipor1, Nav1, Camsap2, Prg4, Teddm2, Mir8114, Cep350, ENSMUSG00000102833,
Fam20b, Gm28693, Tnr, ENSMUSG00000102817, Gm38190, ENSMUSG00000088246, Aldh9a1, Vangl2, ENSMUSG00000089429, Mark1, Tgfb2, Gm29491, Gm38155, Kctd3, ENSMUSG00000095504, Ulbp3, Gm3318, Tab2, Stx11, Ltv1, Gm4922, Traf3ip2os1, Amd1, Zbtb24, Gm35028,
ENSMUSG00000098993, Hace1, Gm6627, Nepn, Gcc2, ENSMUSG00000091184, Mypn, Nrbf2, ENSMUSG00000112813, Gatd3a, Mir6909, Cdc34, Bsg, Rps15, Uqcr11, Adat3, Scamp4, Csnk1g2, Gadd45b, Eef2, 1700028I16Rik, Nedd1, ENSMUSG00000096486, ENSMUSG00000112544, Kitl,
Lrriq1, Gm29674, Zdhhc17, Gm28592, Rab21, ENSMUSG00000112301, Helb, ENSMUSG00000112716, Slc16a7, Cyp27b1, Tspan31, A730063M14Rik, Slc39a5, ENSMUSG00000094650, Vmn2r84, Smtn, Tbc1d10a, Thoc5, Xbp1, Gm11978, Gm12045, Gm12051, B3gnt2, Gm12105, Fbxw11,
Fgf18, Nudcd2, Hmmr, Gm25296, Zfp2, Nhp2, Uqcrq, Mir7671, Tnip1, Galnt10, Iba57, Mief2, Mir5100, Natd1, Gm12276, 2310065F04Rik, Rangrf, Tmem95, Psmb6, Gm12315, Gm24143, Hic1, Myo18a, Phf12, Rhbdl3,
Rnf43, Mrps23, Msi2, Gm11496, Nme2, B230206L02Rik, Acsf2, Dlx4os, Kat7, Gm11520, Igf2bp1, Igfbp4, A830036E02Rik, Krt19, Coa3, Cntd1, Rnd2, Hexim2, Map3k14, ENSMUSG00000078635, Abca5, Snhg16, Snord1c, Mfsd11, Rab40b,
Cenpo, ENSMUSG00000089441, Pxdn, Lamb1, Gm18025, Gm40418, Gm48263, ENSMUSG00000111978, Mgat2, Rpl36al, Map4k5, Churc1, Pcnx1, Gm47447, Gm5436, Bbof1, Aldh6a1, Lin52, Tgfb3, Gm48008, ENSMUSG00000112598, Ptpn21, Eif5, ENSMUSG00000113259, Pfkp,
Larp4b, Gm47322, AW209491, ENSMUSG00000097806, ENSMUSG00000113496, Gm18131, Gm23779, ENSMUSG00000084038, H2bc9, H1f4, H2bc1, H2ac1, Gm40909, 4930529N20Rik, Cdyl, ENSMUSG00000100760, Gm15809, Sirt5, Gm47460, ENSMUSG00000114681, Gm22199, Gm47390, Zfp459, Pcsk1, Rhobtb3,
Ccnh, Gm5667, Fcho2, ENSMUSG00000114414, Mccc2, Pik3r1, Plk2, Cspg4b, Itga2, Itga1, Gm49395, Emb, Ap3m1, Samd8, ENSMUSG00000114288, Wnt5a, Pbrm1, Hacl1, Btd, Gm49387, Gm48914, Gm15765, ENSMUSG00000115410, Gm18811, Gm49120,
Abhd4, Or6e1, Mrpl52, ENSMUSG00000100162, ENSMUSG00000101797, ENSMUSG00000093744, Chmp7, Tnfrsf10b, Slc25a30, Naa16, ENSMUSG00000115720, Gm37910, Spry2, Mir17, Mir92-1, Mir19b-1, Sox21, Nup155, Myo10, Ywhaz, Ncald, Gm49077, ENSMUSG00000097232, ENSMUSG00000095792, Gm2582,
Sla, ENSMUSG00000093387, Zc3h3, Eppk1, Spatc1, ENSMUSG00000092920, ENSMUSG00000115946, Scrt1, Adck5, Slc33a2, Gga1, Grap2, Pnpla3, 5031439G07Rik, Tubgcp6, Pus7l, Irak4, Gm49173, Prkag1, Gm49499, ENSMUSG00000099112, Hoxc10, Pam16, Gm49595, Or2l5,
B3gnt5, Eef1akmt4, Eef1ece2, Magef1, ENSMUSG00000088758, ENSMUSG00000097621, Lrrc15, Wdr53, Fbxo45, Kpna1, Spice1, Plcxd2, Morc1, Col8a1, ENSMUSG00000095926, Epha6, ENSMUSG00000089685, Gm15555, Gm31258, 4930570E03Rik, ENSMUSG00000084671, ENSMUSG00000116888, Krtap21-1, ENSMUSG00000023795, Scaf8,
Mpc1, ENSMUSG00000116718, BC002059, Zfp53, Tedc2, Eci1, Mlst8, Traf7, Rab26os, Telo2, Chtf18, Haghl, Atp6v0e, Crebrf, Clps, Mapk14, Tmem217, ENSMUSG00000118119, Tff2, Gm50050, Zfp952, Gm19412, Pfdn6, Wdr46, Gm50333,
Mir6972, ENSMUSG00000093516, Nrm, ENSMUSG00000106106, Mrpl14, Tmem63b, Taf8, Tspo2, Efhb, Chaf1a, Sema6b, Fem1a, Zbtb14, Gm49910, Smchd1, Clip4, Alk, Gm49880, Gm31235, Gm49883, Yipf4, Ltbp1, Cebpz, Ndufaf7, Zfp36l2,
Gm50004, Gm1976, Jcad, Snrpd1, Iws1, Gm10548, Kdm3b, Snhg4, Gm50163, Pcdha7, Gm26672, Ppp2r2b, Gm94, ENSMUSG00000088804, ENSMUSG00000088617, Ctxn3, Mir6355, Dctn4, Apcdd1, Gm50128, Fech, Lman1, Gm50169, Ldlrad4, Me2,
Cxxc1, Cfap53, Gm26202, Dym, Zbtb7c, Ark2c, Epg5, Hsbp1l1, Gm50389, Tesmin, Cdk2ap2, Ctsf, Rtn3, Atl3, Snord22, Hnrnpul2, Lrrn4cl, Prpf19, Mrpl16, Or4d10c, Gm50301, Fxn, Rfx3, D930032P07Rik, Plgrkt,
Gldc, Prkg1, Gm50120, ENSMUSG00000076300, Slc16a12, Lgi1, Rrp12, Actr1a, Atrnl1, Rab11fip2, Gm13189, Phyh, Gm28641, Rbm17, Gm37824, Dnajc1, Commd3, Ehmt1, Gm13563, Coq4, Trub2, Cstad, BC005624, Usp20, Uck1,
Psmd5, ENSMUSG00000106994, Tanc1, Gm13571, Psmd14, Gca, Slc38a11, Ssb, Mettl5, ENSMUSG00000085735, Wipf1, Hoxd10, ENSMUSG00000100303, ENSMUSG00000084087, Ypel4, Serping1, Ube2l6, Rtn4rl2, Or8k22, Agbl2, Atg13, ENSMUSG00000075036, Large2, Iftap, Traf6,
A930006I01Rik, Dnajc24, BB218582, Gm22676, ENSMUSG00000087106, Gm28492, D330050G23Rik, ENSMUSG00000084028, Frmd5, ENSMUSG00000104603, ENSMUSG00000087017, Eid1, Usp50, Gm14039, Cpxm1, Pank2, Prnp, Prn, ENSMUSG00000086450, Kif16b, Napb, Sdcbp2, Srxn1, ENSMUSG00000098755, Samhd1,
Srsf6, Fitm2, R3hdml, Pcif1, Sulf2, Rnf114, Zbp1, ENSMUSG00000098535, Slc17a9, Rbis, Gm43344, Ndufb5, Mrpl47, Mfsd8, Gm2011, Pcdh10, 2610316D01Rik, Naa15, Gm37261, Gm43805, Clrn1, Gm17402, Gm42568, 4930579G24Rik, Gria2,
Tdo2, Gucy1b1, Naxe, Cct3, Tsacc, Gm42814, Gba1, Adar, Hax1, Gm19710, Ltap1, Ubap2l, Gm53012, Gm42674, Zfp687, Mrps21, C920021L13Rik, H2ac21, H3c13, Txnip, Phgdh, Trim33, Gm42699, Gm43330, Gm37859,
Vav3, Slc30a7, ENSMUSG00000106125, A730020M07Rik, Ppa2, Gm43254, ENSMUSG00000105676, H2az1, Eif4e, Gm38006, Rabggtb, Rpe65, Gm11782, 8430436N08Rik, Pdp1, 1700123M08Rik, Gm11844, Tstd3, Gm11894, Lyrm2, Pm20d2, Smim8, Zfp292, Bag1, Chmp5,
Aqp3, ENSMUSG00000087730, Ccl27a, Hint2, ENSMUSG00000084274, Rnf38, ENSMUSG00000086211, ENSMUSG00000094842, Fbxo10, Gm829, Tbc1d2, Tgfbr1, Plppr1, ENSMUSG00000092345, Gm11216, Rasef, Gm11414, Gm12631, Gm26566, Cdkn2b, Dock7, Gm12795, Dnai4, Magoh, Cdkn2c,
Stil, Mast2, Ccdc17, C530005A16Rik, Zfp691, P3h1, Inpp5b, Adprs, ENSMUSG00000064949, Rsrp1, Pithd1, Fhad1, Gm13230, Mad2l2, Ube4b, Tmem201, Camta1, Mrpl20, ENSMUSG00000105864, Cdk14, Gm42685, ENSMUSG00000086697, Gm55896, Gm22054, Smarcd3,
4930584F24Rik, ENSMUSG00000085099, Cenpa, Zfp513, Ppm1g, Gpn1, ENSMUSG00000107142, Fosl2, Depdc5, Sh3bp2, Mir7036b, Wfs1, Gm20052, Tapt1, Gm42984, ENSMUSG00000105020, Gm3519, Pgm2, Fam114a1, Mir574, ENSMUSG00000080601, Yipf7, 1700071G01Rik, Fip1l1, ENSMUSG00000072852,
Tecrl, Gm42794, Cox18, Areg, U90926, Vamp9, Arhgap24, Gm43545, Zfp951, Lrrc8c, Zfp644, Gm28039, Dr1, ENSMUSG00000065320, Usp30, Fam222a, Git2, Gm9936, 4930401G09Rik, Hrk, Tbx3os1, 1700021F13Rik, Rasal1, Gm15749, Acad12,
Pptc7, Camkk2, Gm43684, ENSMUSG00000087336, Gm42651, Pitpnm2, Atp6v0a2, Nupr2, Asl, Tpst1, Rcc1l, B230377A18Rik, Gm15607, Srrt, Epo, ENSMUSG00000081228, Amz1, ENSMUSG00000104836, Gm7291, Rasl11a, Gm43460, ENSMUSG00000108207, Gm15411, Vps50, Mdfic,
ENSMUSG00000098567, Gm37321, Cpa4, Wdr91, Mtpn, Casp2, Cycs, 5430402O13Rik, ENSMUSG00000099270, Hoxa13, ENSMUSG00000098484, Hibadh, Plekha8, Gm43867, ENSMUSG00000107968, Chmp3, ENSMUSG00000107406, Mrpl35, Immt, Gm44771, Vamp5, Dguok, Vax2os, Fbxo41, C87436,
Gm44414, Antxr1, ENSMUSG00000068689, Suclg2, Ppp4r2, Gm43946, Ankrd26, Gm10224, Gm45234, Prmt8, Rhno1, Klrk1, Bcl2l14, Iapp, ENSMUSG00000107839, Sox5os2, Dnaaf3, Gm44983, ENSMUSG00000092953, ENSMUSG00000109495, Zfp78, Mir5620, Zfp128, Chmp2a, Ccdc9,
Arhgap35, Hif3a, Ppp1r37, Relb, Lncob1, Cblc, Kcnn4, Plaur, Dedd2, Cyp2s1, Gm46015, Gm20479, Eid2, Rps16, ENSMUSG00000108925, Sirt2, Nfkbib, Actn4, Spred3, Uba2, Gm12774, Plekhf1, Zfp976, Napsa, Gm15545,
Prmt1, Nucb1, Ppp1r15a, Tmem86a, Gm45474, Chsy1, Gm10974, Gm44808, 1700011C11Rik, Gm44553, Gm44686, Gm45169, Idh2, Blm, Homer2, Mex3b, ENSMUSG00000092401, AI314278, Picalm, Ccdc83, ENSMUSG00000099001, Lrrc32, Plekhb1, Hbb-y, Gm15133,
Eif3f, Sbf2, Dkk3, Gm45025, Coq7, Ccp110, Hs3st2, 3100003L05Rik, Rabep2, Gm44625, Ebf3, Tcerg1l, Echs1, Urah, Tspan4, Osbpl5, Retn, Irs2, Arhgef7, ENSMUSG00000092656, Mir9768, Cdc16, Tdrp, ENSMUSG00000106670, Cln8,
ENSMUSG00000053979, Ido1, Pomk, ENSMUSG00000109674, ENSMUSG00000109869, Eri1, Gm35021, Micu3, Slc7a2, Gm17911, Lpl, Fkbp8, Mast3, Rab8a, Gm16091, Med26, Nr3c2, Zfp827, Inpp4b, Samd1, Zswim4, ENSMUSG00000109754, N4bp1, Sall1, Gm45774,
Mt1, Gm45258, Gm45391, Gm39234, ENSMUSG00000064494, Tppp3, Txnl4b, Dhx38, Dhodh, Calb2, Rfwd3, ENSMUSG00000089723, Cibar2, Emc8, Gm28324, ENSMUSG00000110631, Aprt, Rpl13, Dync2h1, Cfap300, Zglp1, Tyk2, Kank2, Zfp653, Gm16845,
Gm49318, Gm48737, Arhgef12, Zw10, ENSMUSG00000105991, Sik2, Gm16124, Cyp1a1, Kif23, Gm10646, C2cd4b, Vps13c, Gtf2a2, Myo5a, ENSMUSG00000111348, Tmod2, Gm28620, Gm19228, Rasgrf1, Gm38375, Gm37113, Slco2a1, Gm22595, Poc1a, Abhd14b,
Impdh2, Setd2, Cmtm6, ENSMUSG00000110730, Gm47159, Otud5, Hdac6, ENSMUSG00000081898, 1810030O07Rik, Kdm6a, Mcts1, Xiap, LOC118568414, F8, Prrg1, Zc4h2, Cxcr3, Ercc6l, Tsix, ENSMUSG00000082618, ENSMUSG00000093916, ENSMUSG00000083699, BC065397, ENSMUSG00000081938, ENSMUSG00000099000,
Mir98, Tspyl2, Map7d2, Gm1720, ENSMUSG00000084014, Gm37329, Snord87, Tmem70, Jph1, Imp4, Vma22, Tex30, Gm8307, Slc40a1, ENSMUSG00000092790, Gm31812, Gm28777, Hecw2, Ppil3, Nif3l1, Bmpr2, Gm11590, Nrp2, Ino80dos, ENSMUSG00000092705,
Idh1, Gm28925, Gm28926, Vwc2l, ENSMUSG00000100444, Pid1, Trip12, Efhd1, Gm36970, Rab17, Gm37642, ENSMUSG00000100336, Gin1, Bcl2, Gm15391, ENSMUSG00000091876, Gm37745, Ptpn4, Ddx18, Mgat5, Tmcc2, Gm8596, Gm37949, Ptprv, Gm5262,
Apobec4, Arpc5, Rgs8, Gm9530, Rasal2, Suco, 4930558K02Rik, Kifap3, Mettl18, Firrm, Sft2d2, Gm18407, Tada1, Gm37904, Gm37839, Klhdc9, Gm37450, Ifi203, Or6k2, Grem2, 4930527J03Rik, Parp1, Gm17967, Dnah14, Slc30a10,
Gm2061, D1Pas1, Gm37912, Vash2, ENSMUSG00000102246, 1700034H15Rik, Mir205hg, Plxna2, Gm37334, Gm22739, Gm48753, Gm16577, Gm23130, Rps12, ENSMUSG00000110744, Rnf217, Gm16210, Pdss2, Crybg1, Gm26016, Gm20597, Man1a, Gm16998, Smpdl3a, ENSMUSG00000055958,
Vps26a, Sirt1, Ado, Cdk1, Mrln, Gm48023, Gstt1, Slc19a1, Cstb, Gm30400, Gm17134, Apc2, Mob3a, Tmprss9, ENSMUSG00000083808, Fzr1, Glt8d2, Prdm4, Rtcb, Actr6, ENSMUSG00000090159, Cradd, Gm48085, Gm22339, Gm38333,
Gm48403, Grip1, Msrb3, ENSMUSG00000086522, Gm48435, ENSMUSG00000112237, Usp15, ENSMUSG00000099088, Gm4129, Nabp2, Gm26876, Or6c70, Or6c217, Slc35e4, Ascc2, Mrps24, Pold2, Tbrg4, Ikzf1, ENSMUSG00000085652, C1d, Gm12111, Gm37312, ENSMUSG00000076031, Med7,
Trim41, Gm16170, Gfpt2, Sowaha, ENSMUSG00000054450, ENSMUSG00000086933, Zfp692, Snap47, Jmjd4, Flcn, ENSMUSG00000087249, ENSMUSG00000085551, Usp22, Gm27194, ENSMUSG00000086677, Cdrt4, Cdrt4os2, Slc25a35, Aurkb, Kdm6b, Eif4a1, Kctd11, Mir6924, Rpain, Aspa,
Cluh, Inpp5k, Gm16075, Tlcd3a, Abhd15, Fam222b, Rskr, Wsb1, Gm23293, Acaca, 4930502E09Rik, Smg8, Dynll2, Srsf1, Ccdc182, Akap1, ENSMUSG00000085798, Tom1l1, Rsad1, Nxph3, Gpr179, Pcgf2, Cdk12, Wipf2, Smarce1,
Krt39, Krtap1-5, Jup, Psmc3ip, ENSMUSG00000080839, ENSMUSG00000086283, Gm11659, Tex2, Nol11, Gm11719, ENSMUSG00000086733, Mtnap1, 1700001J04Rik, Jpt1, Cdk3, Mgat5b, Tha1, Chmp6, Tepsin, Ndufaf8, ENSMUSG00000043993, Gm48001, Ptrhd1, Rhob, Gen1,
ENSMUSG00000116606, ENSMUSG00000069755, 3110053B16Rik, Gm9318, Gm29968, Trappc12, Prkar2b, Nampt, Sypl1, 4933406C10Rik, ENSMUSG00000105488, ENSMUSG00000091007, Pnpla8, Nrcam, 1700104L18Rik, ENSMUSG00000095590, Baz1a, Gm20403, Mbip, Gm7739, Gm47290, Gm48866, 3110056K07Rik, Dact1, ENSMUSG00000087700,
Zbtb25, Pals1, Atp6v1d, Eif2s1, Slc8a3, Dcaf4, Psen1, Numb, Tshr, Cep128, Dglucy, Ccdc88c, Unc79, Glrx5, ENSMUSG00000113722, ENSMUSG00000082203, ENSMUSG00000093173, Slc25a29, Mir345, Cdc42bpb, Brf1, ENSMUSG00000088797, Akr1c14, Gm28465, Gm48096,
Nkapl, Vmn1r219, H4c6, ENSMUSG00000088030, H1f6, ENSMUSG00000105874, Gmnn, Acot13, Tdp2, Gm11351, Gm47732, ENSMUSG00000098481, Gm9979, ENSMUSG00000100071, Gm34084, Gm48325, Omd, Cks2, Syk, Thoc3, Faf2, Gprin1, Gm10782, Hnrnpa0, ENSMUSG00000113504,
Platr25, ENSMUSG00000113637, Gm53045, ENSMUSG00000110393, Gm10775, Zfp729b, Erap1, Rfesd, Gm46388, Gm48420, Hexb, Lncenc1, Gm47550, Cdk7, Rgs7bp, Htr1a, Ndufs4, Gm10734, ENSMUSG00000114789, ENSMUSG00000035129, ENSMUSG00000095087, Polr3a, Nisch, Ghitm, Tspan14,
Psmc6, 4933425B07Rik, Gm49319, Gm48958, Trdv1, Haus4, Bcl2l2, Thtpa, Zmym2, Gm18080, Gm37820, Defb30, Tdh, Hmbox1, Ints9, Ccdc25, R3hcc1, Pdlim2, Dmtn, Xpo7, Med4, Gm18147, Serp2, Gm48954, Lmo7,
Obi1, Gm22021, ENSMUSG00000094312, Mir19a, Mir20a, Gpc6, Dzip1, Dnajc3, Ubac2, ENSMUSG00000102112, Fgf14, ENSMUSG00000087921, Fbxo4, Lifr, Gm41277, Basp1, ENSMUSG00000115204, Gm49267, Otulin, Gm49262, ENSMUSG00000115537, Gm34529, Gm22353, Gm8705, Lrp12,
Zfpm2, Gm18092, Fbxo32, Gm15943, Tmem65, Rnf139, Gm49356, Gm37947, Hhla1, ENSMUSG00000099958, Rhpn1, Sharpin, Maf1, Apol8, Eif3l, Cbx6, Cbx7, Mief1, Gm49553, ENSMUSG00000116157, ENSMUSG00000116325, Gm29019, A4galt, Asb8, Prpf40b,
Gm36026, Csad, Aaas, Gm36246, Prr13, Pcbp2, Prm1, Mrtfb, Tmem191, Cdc45, Ufd1, ENSMUSG00000098043, Gm26447, Gm22672, Cldn1, Bdh1, Gm15743, Gm536, Hacd2, Dtx3l, Timmdc1, Phldb2, Gm29686, Senp7, Tomm70a,
Zfp654, Cadm2, Gm49674, Ncam2, Gm49228, App, Adamts1, Sod1, Gm49707, Synj1, Il10rb, Donson, Gm10785, ENSMUSG00000116834, ENSMUSG00000116747, Gm49725, ENSMUSG00000116822, Psmg1, Brwd1, Lca5l, Zdhhc14, Ccr6, Prkn, Zfp960, Zfp54,
Zfp51, Gm49691, 9330136K24Rik, Zfp948, Gm53023, Flywch2, Ccnf, ENSMUSG00000080342, Mapk8ip3, Uqcc4, Jmjd8, Snrpc, Taf11, 1700030A11Rik, Gm50218, Gm50051, Snord52, Tubb5, ENSMUSG00000087443, ENSMUSG00000092298, Gm9104, Tmem151b, Polh, Xpo5, Bicral,
Frs3os, Gm45330, Clpp, Gtf2f1, ENSMUSG00000109739, Fbxl17, ENSMUSG00000117335, Xdh, Cdc42ep3, Rhoq, Gm24648, Gm30794, Epcam, Zfp438, Kif5b, Gm50033, Mir1948, Gm53018, Gm16345, Gypc, Srp19, Wdr55, ENSMUSG00000073594, Pcdha12, Pcdhga11,
Rnf14, Commd10, ENSMUSG00000117588, 9330117O12Rik, Camk2a, Gm46637, Lncbate10, ENSMUSG00000102778, ENSMUSG00000118375, ENSMUSG00000114210, Gm50462, Rax, Tubb6, Psmg2, 4930503L19Rik, Stard6, ENSMUSG00000073532, Gm30889, Gm50416, Rttn, Mir6359, ENSMUSG00000117739, ENSMUSG00000024869, Gm16312, Nudt8,
4833408A19Rik, Clcf1, ENSMUSG00000117873, ENSMUSG00000117718, Rnaseh2c, Dpf2, Gm42067, Fkbp2, Taf6l, Dagla, Stx3, Ptar1, Gm8663, Ffar4, Pyroxd2, Sema4g, Nolc1, Neurl1a, Gsto1, Pdcd4, ENSMUSG00000053117, Meig1, Gata3, Gata3un, ENSMUSG00000080500,
ENSMUSG00000080627, Ankrd16, Plxdc2, Noxa1, Tubb4b, Prrt1b, Mir219a-2, Mir219b, Phyhd1, Crat, Gm32316, Nup214, Gm13412, Dpm2, Lmx1b, Rabepk, Glt6d2, Dab2ip, Ttll11, Mrrf, Rbm18, Or1j11, ENSMUSG00000077756, Gm13589, Mir6336,
Gm13467, Gm28639, Arl6ip6, Gm25898, Nr4a2, Gm13533, Hat1, Metap1d, Scrn3, Cirsr, Btbd18, Aplnr, Or5j1, Kbtbd4, Ndufs3, Arhgap1, Zfp408, Hsd17b12, ENSMUSG00000093033, 2810002D19Rik, Fbxo3, 4931422A03Rik, Ccdc73, Gm13976, 4930528P14Rik,
Gm28183, Ccdc9b, Knstrn, Vps18, Eif3j1, ENSMUSG00000065851, Ctxn2, Dut, Fgf7, Trpm7, Acoxl, Gm14048, Sptlc3, Pygb, 4921509C19Rik, Csnk2a1, ENSMUSG00000079001, Bpifb5, Mmp24, Nnat, Emilin3, Serinc3, Stau1, Pmepa1, Gm14403,
Tcfl5, 1110015O18Rik, Gm17308, Pex2, Il7, Mir124-2hg, Gm43672, ENSMUSG00000085702, Gm37652, Gpr160, Pex5l, Bltp1, Pgrmc2, Elf2, Gm5641, Mindy4b-ps, Ptx3, ENSMUSG00000103345, Gm20691, Gm37971, Fgb, Rps3a1, Gm37933, Gm37855, Kirrel1,
Lrrc71, 1700113A16Rik, ENSMUSG00000103574, ENSMUSG00000074479, Thbs3, Mir92b, Krtcap2, Chtop, S100a16, ENSMUSG00000105819, ENSMUSG00000104229, Them4, Tdrkh, Hormad1, Golph3l, Gm42671, Ensa, ENSMUSG00000094812, Olfml3, Gm43065, Gm43259, Ppm1j, Gm42659, ENSMUSG00000105944, Cyb561d1,
Gm42905, ENSMUSG00000093000, ENSMUSG00000097311, ENSMUSG00000104178, Tram1l1, Gm43009, Gm43072, Gm36520, Hadh, Gm23196, Metap1, Gm19166, Kyat3, Gm15540, Usp33, Gm43400, Cryz, Tyw3, Ptger3, Gm43307, Ca8, Ccne2, Ints8, ENSMUSG00000086103, Cpne3,
Ttpa, Ggh, Casp8ap2, Ndufb6, Zbtb5, Stra6l, Gm16731, Coro2a, Tmeff1, Pgap4, ENSMUSG00000061619, Or2k2, Ptbp3, Cdc26, Mpdz, Eqtn, Cyp2j9, 0610025J13Rik, ENSMUSG00000086096, Usp24, Gpx7, Lrrc41, Uqcrh, Gm12953, Zswim5,
2610528J11Rik, Slc2a1, AU022252, Scmh1, Zmpste24, Pabpc4, Azin2, Taf12, Ubxn11, Paqr7, Mtfr1l, Pnrc2, ENSMUSG00000066178, Pink1, ENSMUSG00000098364, Necap2, Gm20707, Cenps, Sdf4, B3galt6, Agrn, Gm43679, Mterf1a, Steap2, Zfp804b,
Tmem243, Gm6647, Pmpcb, Actr3b, Htr5a, Insig1, Gm26608, Slc35f6, Mir5625, ENSMUSG00000101678, Gtf3c2, Gm43458, Add1, Htt, Bloc1s4, Gm43701, Zfp518b, Hs3st1, Rab28, Cd38, Gm43092, Mir218-1, Gm42482, Gm42640, Gm42976,
Gm43041, Dthd1, Rfc1, ENSMUSG00000106925, Atp8a1, Commd8, Slc10a4, Gm42802, Kit, Gm43084, ENSMUSG00000106282, Tmprss11d, Tmprss11b, Mob1b, Gm43090, Art3, Gm43172, Gm17092, Mrps18c, Helq, Gm43511, Cds1, Btbd8, Fbrsl1, Pitpnb,
ENSMUSG00000099219, Gm27680, Gm42489, Gm16019, 1700069L16Rik, Coro1c, Mlec, Rplp0, Gm42473, ENSMUSG00000041512, Hectd4, Aldh2, Gm42879, LOC118568726, Gm43413, ENSMUSG00000104830, Ndufa12-ps, Gtf2i, Tmem120a, Mir8116, Gnb2, Zkscan1, Zfp113, Zfand2a, Ints1,
Mad1l1, Spdye4b, Rbak, Ints15, Gm42501, Cyth3, Usp12, ENSMUSG00000104845, Slc46a3, Gm43332, Medag, Gm44039, Gm43845, Gm42583, Ptprz1, Fezf1, Asb15, Lrrc4, Calu, Chchd3, Trim24, Ubn2, Slc37a3, Gm38294, Fam131b,
Evx1, Pde1c, Vopp1, Snca, Smarcad1, ENSMUSG00000082115, Gm25260, Gm43170, 0610030E20Rik, ENSMUSG00000107440, Jkampl, 1700065L07Rik, Gm15864, 2310069B03Rik, Mogs, ENSMUSG00000099263, Spr, Snrpg, Pcyox1, Gm44152, Aplf, E230015B07Rik, Rpn1, Mgll, ENSMUSG00000097730,
Zxdc, Gm44307, Kbtbd8, ENSMUSG00000085413, ENSMUSG00000083086, Gm20705, Shq1, ENSMUSG00000098674, Atp2b2, ENSMUSG00000108204, Cand2, Washc2, 9530062K07Rik, Or6d14, Cxcl12, Zfp637, Zfp239, Tmem121b, Gdf3, Atn1, ENSMUSG00000098728, Gabarapl1, ENSMUSG00000097675, Slco1a6, Bhlhe41,
Fgfr1op2, Ergic2, 4732416N19Rik, ENSMUSG00000063171, Ipo8, 2610017A05Rik, Gm15779, Gm29708, Myadm, Rps9, ENSMUSG00000109080, Zfp582, Zfp324, Mzf1, Dhx34, Tmem160, Psg16, Meiosin, ENSMUSG00000089636, Gm23099, Zfp114, Xrcc1, Ethe1, Zfp575, Gsk3a,
Snrpa, Actmap, Fbl, ENSMUSG00000109015, Paf1, Med29, Catsperg1, ENSMUSG00000109049, Nphs1os, Mir9769, ENSMUSG00000097750, Ankrd27, Rgs9bp, Ccne1, Snord35a, Slc6a16, Gm44615, Gm17907, Snrpn, Gm45054, ENSMUSG00000086232, Lins1, Lysmd4, 1700112J16Rik, Lrrc28,
Gm44951, Rccd1, 3110040N11Rik, Gm45016, Gm45088, Gm44991, Ctsc, Dlg2, ENSMUSG00000098805, Gm26705, Gdpd5, Mir326, P2ry2, Atg16l2, Wee1, Far1, Gm44652, Slc68a2, Cdr2, Ubfd1, Ears2, Lcmt1, Kdm8, Eif3c, Gm25579,
Bag3, Adam12, Spef1l, Sirt3, Psmd13, Gm22019, Polr2l, R74862, Ppfia1, Fcor, Gm39121, Gm7461, Shcbp1, Gm45045, Gm45592, Coprs, Fbxo25, Nek5, Gm45745, Got1l1, AI429214, Sgcz, Tusc3, Gm45753, Gm16675,
ENSMUSG00000074357, Gm45830, Gm45321, Hpgd, Hand2os1, Sap30, Gm5740, Aadat, Gm22324, Nat2, Gm10033, Gmip, Upf1, Ssbp4, Pgpep1, Nr2f6, Colgalt1, ENSMUSG00000064709, Gm8077, Gm8079, Il15, ENSMUSG00000074215, Mir181c, Mir181d, Calr,
ENSMUSG00000087685, Trir, Tnpo2, Wdr83, Wdr83os, ENSMUSG00000098434, Gm27016, Tent4b, Snx20, Bbs2, Cdh8, A330008L17Rik, Cklf, Thap11, Mir1957b, Cdyl2, ENSMUSG00000110453, Drc4, Taf5l, Egln1, Kcnk1, Tarbp1, Casp4, Yap1, Gm45494,
Gm47034, Gm18997, ENSMUSG00000059658, Gm16302, Panx1, Icam4, Zfp809, Ntm, Gm18329, Scn3b, Tlcd5, Rcn2, Imp3, Snupn, Ulk3, Gm48805, Gcnt3, Myo1e, Mns1, Atosa, ENSMUSG00000099094, Gm2087, Sh3bgrl2, Gm2109, Elovl4,
Dop1a, Ankrd34c, Dipk2a, Gk5, Spsb4, Manf, Nprl2, Cyb561d2, Inka1, Qrich1, Gm37714, ENSMUSG00000103785, Shisa5, Dhx30, Elp6, Kif9, Klhl18, Gm26409, Rbms3, Ctdspl, Gask1a, Ano10, Gm10491, Gm6787, Slc38a5,
Med14, Gm14634, Pgrmc1, ENSMUSG00000080942, Sh2d1a, Slc25a14, Mbnl3, Phf6, Fmr1, ENSMUSG00000098736, Idh3g, Ssr4, ENSMUSG00000015290, Fundc2, Pls3, Pin4, Magee1, Fam199x, Tmem164, ENSMUSG00000084713, Cdkl5, Pcmtd1, Vcpip1, Gm39590, Tcf24,
ENSMUSG00000104025, Gm28755, Gm37591, Arhgef4, Gm33533, Lonrf2, Il18rap, Uxs1, Bivm, Col5a2, Pms1, Aox4, Sumo1, Carf, Cyp20a1, ENSMUSG00000103215, Ino80d, ENSMUSG00000087561, ENSMUSG00000101387, Ikzf2, Mir1928, Tuba4a, Gmppa, Dock10, Irs1,
Rhbdd1, Gm38010, Neu2, Ugt1a5, C030007H22Rik, Ilkap, Gpr35, Bok, Dtymk, Pam, Pign, Serpinb5, 2900009J06Rik, Mcm6, Gm38262, Srgap2, Fam72a, Ipo9, Zfp281, Gm24086, 2310009B15Rik, Gm43544, Zbtb41, Gm15584, Gm18505,
Gm20631, Niban1, Colgalt2, Npl, Lhx4, ENSMUSG00000087632, Gm37757, Tex50, Vamp4, ENSMUSG00000092188, Scyl3, 1700029M03Rik, ENSMUSG00000088618, Pcp4l1, Kcnj10, Fh1, Exo1, ENSMUSG00000103634, Sdccag8, Zbtb18, H3f3a, Srp9, Trp53bp2, ENSMUSG00000073482, Gm38332,
ENSMUSG00000104419, Iars2, Gm37785, Gm37272, Angel2, ENSMUSG00000097845, Lamb3, Hsd11b1, Gm16148, Oprm1, Gm21321, Gm48281, Fbxo30, Zc2hc1b, Fuca2, Gm47729, Gm47760, Ccdc28a, ENSMUSG00000096977, Hbs1l, Gm26581, Snora33, ENSMUSG00000080486, Enpp3, Med23,
Gm48159, Gm48865, Gm47687, Hdac2, 4930591E09Rik, Mfsd4b3-ps, Afg1l, Sim1, Gm47580, Sh3rf3, Slc29a3, Sar1a, ENSMUSG00000112581, Tysnd1, Slc25a16, Ccdc6, Ipmk, Ddt, Mcm3ap, Ybey, Col6a1, Cfap410, Pwp2, Gm25794, Gpx4,
Gamt, ENSMUSG00000104429, Jsrp1, Timm13, Pias4, Mir1191b, Gm10778, Fhl4, Tmem263, Gm38575, Timp3, Washc3, Gm17980, Gm25884, Usp44, 5730420D15Rik, Ube2n, Gm33543, ENSMUSG00000112354, ENSMUSG00000080347, ENSMUSG00000079183, Rlig1, ENSMUSG00000112706, Gm37189, Cpm,
4933411E08Rik, Gm4065, Tmbim4, Kics2, Agap2, Prim1, Pmel, Or6c88, ENSMUSG00000087111, Pik3ip1, ENSMUSG00000084310, 4921536K21Rik, Dusp18, Gal3st1, ENSMUSG00000084170, Sf3a1, Ccdc157, Uqcr10, Gm11987, Gm12016, ENSMUSG00000104244, 4933406G16Rik, Actr2, Mdh1, Otx1,
Usp34, Gm22753, Papolg, ENSMUSG00000084769, Efemp1, Rtn4, Stc2, 4930524B15Rik, Rpsa-ps4, Ranbp17, Thg1l, Sox30, Gm12185, Tgtp1, Rnf130, N4bp3, D930048N14Rik, Ube2b, Gm12204, Cdkl3, ENSMUSG00000081098, Gm12259, Rnf187, 2310033P09Rik, ENSMUSG00000098349,
ENSMUSG00000085762, Zfp287, Zfp286, Hs3st3a1, Myh10, Slc2a4, ENSMUSG00000105100, Gm12313, Slc25a11, Rnf167, Camta2, Pimreg, Pafah1b1, Tsr1, Dph1, Rph3al, Liat1, Nxn, Bltp2, Lyrm9, Rhot1, Nle1, Ypel2, Gdpd1, Gm11479,
Supt4a, Gm11508, Gm23507, Scpep1os, Scpep1, Nme1, Nme1-nme2, Samd14, Gm37179, Atp5mc1, Hoxb3os, Hoxb2, ENSMUSG00000084936, Kpnb1, Srcin1, Mllt6, Ormdl3, Psmd3, Krtap2-4, Cnp, Dnajc7, Nkiras2, Rab5c, Vps25, ENSMUSG00000065251,
Mpp3, Nags, Spata32, ENSMUSG00000110636, Tlk2, ENSMUSG00000099681, Mrc2, Mir3064, Cep95, ENSMUSG00000087184, Amz2, Abca9, Gprc5c, Myo15b, Fbf1, Sphk1, Prcd, Endov, Mafg, ENSMUSG00000053613, Cybc1, Pum2, Sdc1, ENSMUSG00000096940, Gm48792,
Kcns3, Trib2, ENSMUSG00000097580, Gm18114, Gm47733, Eipr1, Gm20208, ENSMUSG00000113792, Gm48508, Ap4s1, Cfl2, ENSMUSG00000113209, Klhdc1, ENSMUSG00000112950, Frmd6, ENSMUSG00000113900, 4930447C04Rik, Trmt5, Slc38a6, Gm33929, Tmem229b, Gm17191, Zfyve1, Ltbp2, Fos,
Angel1, ENSMUSG00000088403, Gm8378, Galc, Gm47439, Kcnk10, Otub2, Dicer1, Cyp46a1, Gm16596, Gm9661, Zfyve21, Xrcc3, Gm47474, Crip2, Ptprn2, D230030E09Rik, 2810429I04Rik, Gm47450, Gm48888, ENSMUSG00000113432, Gm48624, Elmo1, Btn1a1, Gm11343,
Cmah, ENSMUSG00000084788, A330102I10Rik, ENSMUSG00000087220, Rpp40, Gm48746, Gm29458, ENSMUSG00000114665, ENSMUSG00000103789, Gm48056, Bloc1s5, Gm47400, ENSMUSG00000114491, Dtnbp1, Cenpp, Nol8, Zfp346, Macroh2a1, Lect2, Ntrk2, ENSMUSG00000021557, Naa35, Isca1, ENSMUSG00000076246, Zfp935,
Gm48795, Gm47513, Gm47123, Zfp457, Zfp595, Zfp748, 9430065F17Rik, ENSMUSG00000044081, ENSMUSG00000051805, D730050B12Rik, Clptm1l, Slc12a7, Gpr150, Gm47636, ENSMUSG00000089940, Gm24507, Gm15907, Gm48102, ENSMUSG00000114055, F2rl2, Polk, Gcnt4, Foxd1, Gm36994, ENSMUSG00000114730,
Ppwd1, Cenpk, Snx18, Tmem267, 3110070M22Rik, Abhd6, Ptprg, Slc4a7, Nr1d2, Rpl15, ENSMUSG00000114937, Comtd1, A430057M04Rik, 4933413J09Rik, Appl1, Uqcc5, Bap1, Phf7, ENSMUSG00000057606, ENSMUSG00000088487, Gm17110, ENSMUSG00000115209, Wdhd1, Socs4, Gm49150,
Mapk1ip1l, Ccnb1ip1, Osgep, Apex1, Gm49342, Pnp, Trav22, Oxa1l, Mmp14, Psme1, Irf9, Ripk3, Parp4, 2410022M11Rik, Gm8971, Il17d, Fam124a, Mir3078, Zfp395, Elp3, Scara5, Ppp2r2a, ENSMUSG00000114697, 9930012K11Rik, Fgf17,
Gm4606, Gtf2f2, Gm49001, Dgkh, Gm37002, Gm41231, Gm34643, ENSMUSG00000094275, Gm24207, Mir18, Gm20957, ENSMUSG00000115093, Osmr, Wdr70, Nadk2, Mtmr12, Gm26163, Ctnnd2, ENSMUSG00000115063, Rgs22, Gm49452, Gm5472, Taf2, Deptor, Gm9920,
Lratd2, 4933427E11Rik, Naprt, Scx, Fbxl6, Slc52a2, Lgals1, Pick1, Gm49486, Pla2g6, Sun2, Gm16576, Gm8375, Csdc2, Gm5805, Ndufb11b, Wbp2nl, Cyp2d22, Parvb, Siral2, Mov10l1, Cpne8, Yaf2, Gm17546, Slc38a4,
Gm32885, Gm4383, Tmem106c, Snora2b, Cox14, Gm17058, Gm20564, Tfcp2, 1110013H19Rik, Krt80, Krt8, ENSMUSG00000052414, Gm10830, ENSMUSG00000101356, Mir148b, Ppp1r1a, Crebbp, Gm15835, Anks3, Dnaaf8, Alg1, Gm30567, Nubp1, Litaf, ENSMUSG00000115936,
Bmerb1, Ifitm7, Nde1, Spidr, Pkp2, Fam246a, Comt, Iglc3, Polr2h, Vps8, Senp2, Gm30505, Mir28a, Gm4524, Hes1, Pigx, Cep19, Tfrc, Ccdc14, Gm49728, ENSMUSG00000095851, Igsf11, Drd3, Gtpbp8, Alcam,
Zpld1, ENSMUSG00000116919, Cep97, Rpl24, Gm28037, Tmem45a, Gm15839, Or5k1, ENSMUSG00000108451, Arl13b, Gm22769, Cggbp1, Chmp2b, Nrip1, ENSMUSG00000100857, Mir99a, Mirlet7c-1, ENSMUSG00000116678, B130034C11Rik, ENSMUSG00000116782, Tmem50b, 1700029J03Rik, Setd4, B3galt5, Prdm15,
4930517M08Rik, Gm41517, Ldhal6b, Dynlt1c, Mrpl18, Tcp1, ENSMUSG00000085705, Gm23352, Gm6712, Abca17, Rab26, ENSMUSG00000117423, Rab11fip3, Cuta, Gm49801, ENSMUSG00000087693, Ppil1, Gm50068, BC004004, Rnf8, ENSMUSG00000098374, ENSMUSG00000117376, Pknox1, Angptl4, Ndufa7,
Rps28, Slc39a7, Rxrb, Gm20427, Lsm2, Ly6g6e, Ddr1, ENSMUSG00000089849, Gm16172, Frs3, Gm21981, Foxp4, ENSMUSG00000103753, Nudt12, Mir6420, Washc1, ENSMUSG00000097154, Myl12a, Spdya, Gm31328, Ttc27, Gm31818, Cyp1b1, Gm49985, Morn2,
ENSMUSG00000099159, Six2, Vmn1r-ps152, Gm18763, Dsc2, Ttr, Gm16090, Galnt1, Gm16558, Syt4, Epb41l4a, Pcdhb4, Pcdhgb1, Pcdhga4, Pcdhga7, Pcdhga10, Dcp2, ENSMUSG00000118074, ENSMUSG00000098284, ENSMUSG00000118002, Dtwd2, Gm16283, Gm8614, Ndst1, Tcof1,
ENSMUSG00000097324, Nars1, Spire1, Smad4, Gm26014, Galr1, Gm52988, Cndp2, Gm23859, Rps6kb2, 2010003K11Rik, Pcx, Lrfn4, Banf1, Sart1, Snx32, ENSMUSG00000098462, Majin, Gpha2, Men1, Sf1, ENSMUSG00000079467, Mark2, Gm22744, Gm22680,
Tex54, Ints5, B3gat3, ENSMUSG00000100141, Tmem132a, Dmrt1, Plpp6, Spata6l, Cd274, Sgms1os1, Gm50112, Marchf5, Pdlim1, Gm50334, Twnk, Mrpl43, Slc68a1, Arl3, Sfxn2, ENSMUSG00000089094, Rpl31-ps18, Tdrd1, Gm21060, Nmt2, ENSMUSG00000087355,
Bend7, ENSMUSG00000086430, Gm13261, Rsu1, Gm13330, ENSMUSG00000081139, Msrb2, Enkur, Thnsl1, ENSMUSG00000084625, Psd4, Cacna1b, Ndor1, Tmem203, Anapc2, Ssna1, Npdc1, C8g, Fbxw5, Phpt1, Bmyc, Snora17, Wdr5, Tsc1, Ttf1
